# resistance to chemicals: decreased (phenylacetic acid)

Organism: Saccharomyces cerevisiae S288C
Source: Saccharomyces Genome Database phenotype annotations

Genes whose perturbation gives this phenotype (1):
- PDR12 (ATP-binding cassette multidrug transporter PDR12): null, classical genetics, growth viability can be reversed ESBP6 overexpression; growth is abolished when L-tyrosine or L-tryp PMID:33106428

Parent terms: is a resistance to chemicals: decreased
